short ilium
Mus musculus, Mouse Genome Informatics, Mammalian Phenotype annotations of single-gene genotypes

reduced length of the broad, flaring portion of the hip bone, which is distinct at birth, but later fuses with the ischium and the pubis

Identifier: MP:0030848
Synonyms: decreased iliac bone length; decreased ilium length; reduced ilium length; shortened ilium
Parent terms: is a abnormal ilium morphology

Genes whose perturbation gives this phenotype (3):
- Cant1 (calcium activated nucleotidase 1): Cant1<tm1.2Aros>/Cant1<tm1.2Aros> PMID:30439444
- Slc35d1 (solute carrier family 35 (UDP-glucuronic acid/UDP-N-acetylgalactosamine dual transporter), member D1): Slc35d1<tm1Hko>/Slc35d1<tm1Hko> PMID:17952091
- Chst11 (carbohydrate sulfotransferase 11): Chst11<Gt(PT-1)1Wran>/Chst11<Gt(PT-1)1Wran> PMID:16079159
